Phenotype: chemical compound accumulation: decreased (FAD)
Species: Saccharomyces cerevisiae S288C
Database: Saccharomyces Genome Database phenotype annotations
Parent terms: is a chemical compound accumulation: decreased

Genes whose perturbation gives this phenotype (1):
- FLX1 (flavin adenine dinucleotide transporter FLX1): null, classical genetics, nonfermentable carbon source | stationary phase PMID:29902190
